Cell type: Monocyte, Breast
Species: Mus musculus
Database: CellMarker 2.0
Cell Ontology: CL:0000576
Papers: Tissue-resident macrophages promote extracellular matrix homeostasis in the mammary gland stroma of nulliparous mice. eLife 2020 (PMID 32479261)
Tissue: Breast
Condition: normal

Marker genes (1):
- Ly6c2 (lymphocyte antigen 6 family memberC2): experiment (PMID 32479261)
